Vascular disease
Homo sapiens, Enrichr library Jensen DISEASES

Set type: genes associated with a disease
Resource: http://diseases.jensenlab.org/

Genes (78):
SYNE1, NRXN1, DAW1, COLQ, CIDEA, DYNC2H1, PSRC1, FOXD3, GLRX3, SELP, VPS37A, CAMK4, LDLR, F12, CNTN4, LPL, LPAR1, GPATCH2L, F11, GPC6, DAB1, APOA5, MICAL3, AGBL1, NEBL,
EFHB, TNC, PREX1, TNR, SLC2A13, HRG, ITGA2, SERPINA1, OMA1, TSC22D1, GCKR, ZNF536, NCKAP5, CNTNAP5, PPM1B, CDH13, KIF20B, APOC1, HS3ST3A1, C4BPB, ARHGAP18, WNT9B, PABPC5, FZD8, TBPL2,
PROC, DOCK7, EXOC4, KATNAL1, CLPTM1, LIPC, FTMT, GRIA3, EDEM2, KNG1, ZPR1, AP3M2, MEF2C, MYL12B, TGFBR2, UST, SLC2A9, COL8A1, PROCR, TSBP1, F5, KALRN, APOB, PDYN, TLE1,
CELSR2, ABCA1, F7
